Organism: Homo sapiens
Source: ChEA3 tissue library, all tissues
Content: genes co-expressed with the factor in samples of this tissue

Co-expressed genes (300):
HTR5BP RP11-755J8.1 NOL4 SOCS4 C8orf33 LMF1 RP11-529J17.3 ZNF460 RP11-30B1.1 CIROZ RANP4 CFAP68 ZNF530 ZNF606 AC008810.1 AL135745.1 ZNF440 RP1-272E8.1 KCNK16 ZNF84 SLCO5A1 RAMACL DERA RAMAC ETHE1
SRP54 EXPH5 DPY19L3 LBX2 MRPS11 TSPEAR RP11-153M3.1 TSNAXIP1 GPR4 ADD2 ZNF804A HMGN2P41 AC068134.10 RP11-508N12.3 SRSF6 ZNF879 NUP54 AC066615.1 DPYD AC026369.1 ZNF772 KLF3 JPH1 DPYSL2 TP53BP1
SNRPGP9 SURF1 RP13-210D15.8 ZDHHC2 HCFC2 RP11-83A24.1 DOCK1 SOX11 QRFP ZNF286A NUP155 HMGB1P19 MN1 HADH PDE8B WDCP SWT1 SCAPER RP3-399J4.1 ROBO2 NOL8 FOXO6 ZSCAN2 DIXDC1 CHD7
CEP162 RBM19 ZNF519 MARCHF6 ZNF486 ZNF484 MSL2 SNAPC4 STAM TTC21B TAF2 RP11-173A8.2 RPL18P10 NHLRC2 CTC-471F3.5 GS1-124K5.2 ARSB INSR ANK2 RAB28P5 LCOR PTBP2 ZNF518B RP11-576N17.3 AHCYP2
MLLT11 FOXH1 ZNF473 RPL35AP23 PRDX2P3 ZFX FAM171B CASP2 LRRC37A17P KCNQ3 DISP3 BEND3 ZNF248 FBXO11 RO60 MTX3 DTWD1 RP11-159D12.5 DCX MYO5C KAT6B AMER2 PRTFDC1 QSER1 ELFN2
PLCB1 NOLC1 RGL3 LCN12 ZDHHC17 PGBD1 FDXACB1 ILF2 ZNF214 ENAH SCRN1 EEF1A1P32 ZNF714 ACKR3 CEP192 MORF4L1 KRABD2 ZNF124 MSH3 EPB41L5 RP11-525G12.1 NBPF11 DNM1L MRPL18 TSPYL1
USP22 ZFP28 PRND TLK1 DPYSL5 CPNE4 NFIA GAPVD1 DZIP3 ETNK1 RP11-392A14.9 SLC4A7 TRAPPC2 FCHO2 CBX5 TIMM17A ZNF852 BTBD3 ELOVL6 CHORDC1 NKAIN2 RAPGEF6 ZNF286B GDAP1 HELLS
ARMH4 SOX4 ARID2 STX2 C3orf70 MMS22L FRMPD4 ADNP ZNF195 NEUROD6 SETMAR NUTF2 CEP95 ACAA2 BOLA2P3 EPHA4 SLC6A15 ZFP90 DGUOK AGAP5 BABAM2 ZNF22 LIG3 RNF2 FAM76A
TMEM167A LAMTOR3 TIA1 ANKRD10 ARGFXP2 SLC30A7 C4orf33 TTLL7 SNRK SNTG2 AGBL4 ZNF763 PLEKHA6 CEP57 CRMP1 CSNK1A1 IQCB1 CXADR PARP3 RP11-455G16.1 TCF4 KCNH7 ZPBP2 NLGN3 DCAF5
BAG4 HUNK RBBP4P1 FOXG1 TSN GGT3P RP4-728D4.3 RPL31P58 TXNDC17 ZNF665 PAPOLA SRSF10 ZNF649 TMEM198 PPFIA2 ZNF708 KLHL7 THAP12P9 MAP1B RP4-635E18.9 WDR13 PDE1A RND3 AFG2A ZNF300
LRRC1 PGBD2 ZNF835 EFR3B PDS5B CLEC4G ST8SIA2 TOX3 ARB2A KCNH6 SIGLEC11 ZNF723 CEP97 AC213203.1 SYNGR4 RP11-272L13.4 ROBO1 NPC1L1 SKIDA1 CXADRP1 RP11-724O16.1 RPL12P25 SESN3 ZNF354C CCDC66
PLXNA4 PARP2 FBXO21 FOXO3B MARCKS BICD1 PUM2 FNBP1L PAFAH1B2 NUDT21 MAST3 SRPK2 IDH1 RBM41 NFIB AKT3 TUB FAM217B BRD8 NREP ERC2 OSGEP OGA STAM2 AIMP1P1

Transcription factor: ZFP62 (ZFP62 zinc finger protein)
